Organism: Caenorhabditis elegans
Source: Gene Ontology annotations
Aspect: molecular function
Evidence codes: IBA biological aspect of ancestor

Genes annotated directly (1):
- cpin-1 (Amidohydrolase-related domain-containing protein): enables, IBA

GO term: formimidoylglutamate deiminase activity
Catalysis of the reaction: N-formimidoyl-L-glutamate + H2O = N-formyl-L-glutamate + NH4+.
Identifier: GO:0050416
Synonyms: formiminoglutamate deiminase activity
Parent terms: is a hydrolase activity, acting on carbon-nitrogen (but not peptide) bonds, in linear amidines
